Disease: Hypoactive Sexual Desire Disorder
Species: Homo sapiens
Database: DisGeNET, curated associations
UMLS: C0020594
Class: Mental or Behavioral Dysfunction

Associated genes (6):
- CYP2D6 (cytochrome P450 family 2 subfamily D member 6 (gene/pseudogene)): score 0.30; CTD; 2 papers
- CYP17A1 (cytochrome P450 family 17 subfamily A member 1): score 0.30; CTD; 1 papers
- GRIA1 (glutamate ionotropic receptor AMPA type subunit 1): score 0.30; CTD; 1 papers
- GRIA3 (glutamate ionotropic receptor AMPA type subunit 3): score 0.30; CTD; 1 papers
- GRIK2 (glutamate ionotropic receptor kainate type subunit 2): score 0.30; CTD; 1 papers
- PRL (prolactin): score 0.30; CTD; 2 papers
